# kinetochore

Organism: Homo sapiens
Source: Harmonizome dataset GO Cellular Component Annotations 2015
Set type: cellular component

A multisubunit complex that is located at the centromeric region of DNA and provides an attachment point for the spindle microtubules. (Gene Ontology, GO_0000776)

Genes (104):
DCTN2 MAD2L1 ZW10 CLASP2 NUDCD2 TPR SGO1 MTBP BUB1B MAD1L1 AHCTF1 SS18L1 NUP160 CENPV DCTN6 TP53BP1 SUMO3 CENPN ITGB3BP DCTN3 CFDP1 NEK2 BOD1 SMC1A DYNC1LI1
PLK1 SEPTIN7 REC8 PAFAH1B1 NDC80 DCTN1 PPP1CC CENPK CENPW DYNC1I1 SUGT1 SIN3A NDE1 SEH1L CENPM CENPF ERCC6L PBRM1 CENPU CENPI BOD1L2 NDEL1 SPOUT1 KAT2B BUB3
PINX1 SEPTIN2 TEX14 CSNK1A1 HJURP CLIP1 INCENP SEPTIN6 BUB1 NUP43 CBX5 APC XPO1 SGO2 PPP1R12A BIRC5 SPC24 CENPT KIF22 NUP85 CENPA KIF2B CHAMP1 STRA13 ZWILCH
PHF6 SEC13 KIF2C RANGAP1 DCTN5 NUP98 CENPC SPC25 NUP37 KNTC1 ZNF207 DYNLL1 PSEN1 ZWINT PHF2 DYNLT3 KNSTRN CLASP1 CENPO CENPE KNL1 NUP107 NUF2 KANSL1 CENPH
SPAG5 KAT8 NUP133 PSEN2

Link: http://amigo.geneontology.org/amigo/term/GO:0000776
